Gene set: adhesions
Species: Homo sapiens
Database: Harmonizome dataset Phosphosite Textmining Biological Term Annotations
Set type: biological term
Association: protein-biological term associations by occurrence of biological term in abstracts of publications describing phosphosite on protein
Measurement: association by text-mining

Genes (101):
- ABI1 (abl interactor 1)
- ACTN1 (actinin alpha 1)
- ACTN4 (actinin alpha 4)
- ADD1 (adducin 1)
- AKT1 (AKT serine/threonine kinase 1)
- ARHGAP5 (Rho GTPase activating protein 5)
- ARHGDIA (Rho GDP dissociation inhibitor alpha)
- ARHGEF2 (Rho/Rac guanine nucleotide exchange factor 2)
- BAD (BCL2 associated agonist of cell death)
- BCAR1 (BCAR1 scaffold protein, Cas family member)
- BCL2L11 (BCL2 like 11)
- CAV1 (caveolin 1)
- CAV2 (caveolin 2)
- CDH1 (cadherin 1)
- CFL1 (cofilin 1)
- CRK (CRK proto-oncogene, adaptor protein)
- CTTN (cortactin)
- DNM2 (dynamin 2)
- DSTN (destrin, actin depolymerizing factor)
- DYNC1I2 (dynein cytoplasmic 1 intermediate chain 2)
- EGFR (epidermal growth factor receptor)
- EPHA2 (EPH receptor A2)
- ERBB2 (erb-b2 receptor tyrosine kinase 2)
- EVL (Enah/Vasp-like)
- EZR (ezrin)
- FES (FES proto-oncogene, tyrosine kinase)
- FOXO1 (forkhead box O1)
- FOXO4 (forkhead box O4)
- FSCN1 (fascin actin-bundling protein 1)
- FYN (FYN proto-oncogene, Src family tyrosine kinase)
- GIT1 (GIT ArfGAP 1)
- GIT2 (GIT ArfGAP 2)
- GSK3A (glycogen synthase kinase 3 alpha)
- GSK3B (glycogen synthase kinase 3 beta)
- HSPB1 (heat shock protein family B (small) member 1)
- IGF1R (insulin like growth factor 1 receptor)
- INPPL1 (inositol polyphosphate phosphatase like 1)
- ITGB1 (integrin subunit beta 1)
- ITGB3 (integrin subunit beta 3)
- JAK2 (Janus kinase 2)
- JUN (Jun proto-oncogene, AP-1 transcription factor subunit)
- KDR (kinase insert domain receptor)
- LASP1 (LIM and SH3 protein 1)
- LATS1 (large tumor suppressor kinase 1)
- LCP1 (lymphocyte cytosolic protein 1)
- LIMK2 (LIM domain kinase 2)
- LPXN (leupaxin)
- MAP2K1 (mitogen-activated protein kinase kinase 1)
- MAP3K11 (mitogen-activated protein kinase kinase kinase 11)
- MAPK1 (mitogen-activated protein kinase 1)
- MAPK14 (mitogen-activated protein kinase 14)
- MAPK3 (mitogen-activated protein kinase 3)
- MAPK8 (mitogen-activated protein kinase 8)
- MAPK8IP3 (mitogen-activated protein kinase 8 interacting protein 3)
- MAPK9 (mitogen-activated protein kinase 9)
- MAPRE3 (microtubule associated protein RP/EB family member 3)
- MAPT (microtubule associated protein tau)
- MET (MET proto-oncogene, receptor tyrosine kinase)
- MMP14 (matrix metallopeptidase 14)
- MYH9 (myosin heavy chain 9)
- MYL12B (myosin light chain 12B)
- MYL9 (myosin light chain 9)
- NEDD9 (neural precursor cell expressed, developmentally down-regulated 9)
- NRP1 (neuropilin 1)
- NUMB (NUMB endocytic adaptor protein)
- PAK1 (p21 (RAC1) activated kinase 1)
- PDCD6IP (programmed cell death 6 interacting protein)
- PDGFRB (platelet derived growth factor receptor beta)
- PEAK1 (pseudopodium enriched atypical kinase 1)
- PECAM1 (platelet and endothelial cell adhesion molecule 1)
- PIK3R1 (phosphoinositide-3-kinase regulatory subunit 1)
- PIP5K1C (phosphatidylinositol-4-phosphate 5-kinase type 1 gamma)
- PLCG1 (phospholipase C gamma 1)
- PPP1R12A (protein phosphatase 1 regulatory subunit 12A)
- PTK2 (protein tyrosine kinase 2)
- PTK2B (protein tyrosine kinase 2 beta)
- PTPN11 (protein tyrosine phosphatase non-receptor type 11)
- PTPN12 (protein tyrosine phosphatase non-receptor type 12)
- PVR (PVR cell adhesion molecule)
- PXN (paxillin)
- RAC1 (Rac family small GTPase 1)
- RACK1 (receptor for activated C kinase 1)
- ROCK2 (Rho associated coiled-coil containing protein kinase 2)
- SDC4 (syndecan 4)
- SH2B1 (SH2B adaptor protein 1)
- SORBS1 (sorbin and SH3 domain containing 1)
- SORBS3 (sorbin and SH3 domain containing 3)
- SPHK1 (sphingosine kinase 1)
- SRC (SRC proto-oncogene, non-receptor tyrosine kinase)
- STAT3 (signal transducer and activator of transcription 3)
- STK3 (serine/threonine kinase 3)
- STK4 (serine/threonine kinase 4)
- TGFB1I1 (transforming growth factor beta 1 induced transcript 1)
- TJP1 (tight junction protein 1)
- TLN1 (talin 1)
- TP53 (tumor protein p53)
- TRIP6 (thyroid hormone receptor interactor 6)
- VASP (vasodilator stimulated phosphoprotein)
- VCL (vinculin)
- WASF2 (WASP family member 2)
- YAP1 (Yes1 associated transcriptional regulator)
